cholesterol transporter activity (GO:0017127)
Caenorhabditis elegans, WormEnrichr library GO Molecular Function AutoRIF Predicted zscore

Set type: genes predicted for the term from their co-expression with genes already linked to it

Genes (199):
tyra-3, ida-1, flp-27, kvs-1, F57C7.4, F21D12.3, F28E10.1, unc-46, F10E7.9, plc-1, H10E21.5, C26D10.6, lgc-39, glr-1, gbb-2, C12D5.4, osm-10, zig-2, acr-2, unc-36, ZK54.3, nlp-14, unc-14, H01G02.3, glb-24,
sipa-1, nhr-158, F54E4.3, unc-13, F21C10.3, unc-77, gcy-32, nrx-1, mec-18, arcp-1, npr-16, unc-10, nep-11, kin-1, mec-7, mps-1, clip-1, unc-41, lim-9, pgal-1, kin-29, rgs-6, ift-139, W02C12.2, R13H4.5,
cha-1, mec-3, ZC443.4, unc-58, snet-1, flp-5, klp-13, T06G6.3, npr-18, F43C9.2, C34B4.3, R13H7.2, nlp-99, kcnl-1, lgc-58, lgc-56, F54G2.1, C01C4.2, npr-28, K09E4.4, frpr-2, nlp-17, W05F2.7, unc-18, del-1,
unc-43, K02F2.5, glr-5, kcnl-3, nmr-2, lgc-4, tbc-18, gsa-1, nca-2, mec-9, unc-25, F20D6.8, twk-43, ZC581.9, T28D6.5, nssp-58, mec-12, mec-17, R02D5.6, ubc-17, shk-1, mec-1, lron-6, nhr-1, cab-1,
B0222.1, twk-17, Y102A11A.9, F23D12.3, H11E01.3, ilys-4, rga-6, tmem-132, aex-3, mfsd-6, lge-1, oig-5, lron-5, lgc-36, flp-9, acr-12, slo-2, Y73F8A.5, tag-180, lgc-57, dgk-5, dop-3, F44G4.7, sra-12, F02C12.2,
tsp-7, srsy-2, lite-1, wdr-54, rbf-1, madd-4, C15C7.4, cmk-1, nmr-1, abts-3, gpr-158, unc-104, C02B8.3, pghm-1, Y106G6G.2, qui-1, daf-7, cle-1, ZK1067.4, gcy-18, cdka-1, dop-2, unc-79, glc-3, nep-21,
trk-1, tbc-16, clh-2, snt-4, lgc-38, xbx-9, ser-2, dop-5, acy-1, unc-2, nlp-50, pde-4, nlp-21, npr-2, nssp-24, znf-474, flp-19, ins-30, srd-27, ZC132.9, irk-1, T12A7.2, pdfr-1, T27A10.2, pll-1,
acy-2, mtd-1, sbt-1, gar-2, kvs-2, unc-80, exp-2, srw-10, sphr-1, C06E7.2, sol-1, npr-29, ins-3, ilcr-1, nhr-167, C13G3.1, K05F1.6, cpna-5, pdf-1, apt-9, F09G8.5, scd-2, cal-4, DH11.5
